Organism: Caenorhabditis elegans
Source: Gene Ontology annotations
Aspect: biological process
Evidence codes: IBA biological aspect of ancestor; IEP expression pattern; IGI genetic interaction; IMP mutant phenotype

Genes annotated directly (12):
- vha-12 (V-type proton ATPase subunit B 1): involved in, IMP PMID:16005300
- egl-9 (Hypoxia-inducible factor prolyl hydroxylase): involved in, IGI with hif-1 PMID:22405203; IGI with cysl-1 PMID:22405203; IGI with rhy-1 PMID:22405203; IMP PMID:22405203
- unc-32 (V-type proton ATPase 116 kDa subunit a 1): involved in, IMP PMID:16005300
- rhy-1 (Regulator of hypoxia-inducible factor 1): involved in, IGI with egl-9 PMID:22405203; IGI with hif-1 PMID:22405203; IGI with cysl-1 PMID:22405203; IMP PMID:22405203
- cysl-1 (Cysteine synthase 1): involved in, IGI with egl-9 PMID:22405203; IGI with hif-1 PMID:22405203; IGI with rhy-1 PMID:22405203; IMP PMID:22405203
- pqm-1 (Zinc finger transcription factor pqm-1): involved in, IMP PMID:33009389
- fat-7 (Delta(9)-fatty-acid desaturase fat-7): acts upstream of or within, IMP PMID:33009389
- cep-1 (Transcription factor cep-1): involved in, IMP PMID:11557844
- hif-1 (Hypoxia-inducible factor 1;PAS domain-containing protein): involved in, IMP PMID:11427734; IMP PMID:12006646; IGI with egl-9 PMID:22405203; IGI with cysl-1 PMID:22405203; 2 more
- vhl-1 (von Hippel-Lindau tumor suppressor homolog): involved in, IMP PMID:22405203
- fipr-15 (Fungus-induced-related protein 15): involved in, IEP PMID:15781453
- nhr-57 (Nuclear hormone receptor family member nhr-57): involved in, IGI with egl-9 PMID:20011506; IMP PMID:20011506

Genes annotated directly: involved in, IBA (15):
glb-16, glb-19, glb-24, glb-25, glb-26, glb-27, glb-29, glb-3, glb-32, glb-34, glb-5, glb-6, glb-7, glb-8, glb-9

GO term: response to hypoxia
Any process that results in a change in state or activity of a cell or an organism (in terms of movement, secretion, enzyme production, gene expression, etc.) as a result of a stimulus indicating lowered oxygen tension. Hypoxia, defined as a decline in O2 levels below normoxic levels of 20.8 - 20.95%, results in metabolic adaptation at both the cellular and organismal level.
Identifier: GO:0001666
Synonyms: response to hypoxic stress; response to lowered oxygen tension
Parent terms: is a response to stress; is a response to decreased oxygen levels
Child terms with annotated genes: cellular response to hypoxia (2)
